Organism: Xenopus tropicalis
Source: Gene Ontology annotations
Aspect: biological process
Evidence codes: IBA biological aspect of ancestor

Genes annotated directly (1):
- sord (sorbitol dehydrogenase): involved in, IBA

GO term: D-sorbitol catabolic process
The chemical reactions and pathways resulting in the breakdown of sorbitol (D-glucitol), one of the ten stereoisomeric hexitols. It can be derived from glucose by reduction of the aldehyde group.
Identifier: GO:0006062
Synonyms: sorbitol breakdown; sorbitol catabolism; sorbitol degradation
Parent terms: is a D-sorbitol metabolic process; is a hexitol catabolic process
